# glycerol-3-phosphate dehydrogenase (quinone) activity

Organism: Xenopus laevis
Source: Gene Ontology annotations
Aspect: molecular function
Evidence codes: IEA electronic annotation

Catalysis of the reaction: sn-glycerol 3-phosphate + a quinone = glycerone phosphate + a quinol.

Genes annotated directly (2):
- gpd2.L (glycerol-3-phosphate dehydrogenase 2 L homeolog): enables, IEA
- gpd2.S (glycerol-3-phosphate dehydrogenase 2 S homeolog): enables, IEA

Identifier: GO:0004368
Parent terms: is a oxidoreductase activity, acting on the CH-OH group of donors, quinone or similar compound as acceptor
